# situs inversus

Organism: Mus musculus (genes given as human orthologs)
Source: Harmonizome dataset MPO Gene-Phenotype Associations
Set type: phenotype
Association: gene-phenotype associations from phenotyping studies of knockout mice
Measurement: association by various assays depending on phenotype

OMIM mapping confirmed by DO. [LS]. (Human Disease Ontology, DOID_758)

Genes (41):
- ATMIN (ATM interactor)
- BICC1 (BicC family RNA binding protein 1)
- CCDC39 (coiled-coil domain 39 molecular ruler complex subunit)
- CCDC40 (coiled-coil domain 40 molecular ruler complex subunit)
- CFC1 (cryptic, EGF-CFC family member 1)
- CIROZ (ciliated left-right organizer protein containing ZP-N domains)
- CITED2 (Cbp/p300 interacting transactivator with ED-rich tail 2)
- DAND5 (DAN domain BMP antagonist family member 5)
- DAW1 (dynein assembly factor with WD repeats 1)
- DCTN5 (dynactin subunit 5)
- DLL1 (delta like canonical Notch ligand 1)
- DNAAF2 (dynein axonemal assembly factor 2)
- DNAAF3 (dynein axonemal assembly factor 3)
- DNAAF4 (dynein axonemal assembly factor 4)
- DNAH11 (dynein axonemal heavy chain 11)
- DNAH5 (dynein axonemal heavy chain 5)
- DNAI1 (dynein axonemal intermediate chain 1)
- DPCD (deleted in primary ciliary dyskinesia homolog (mouse))
- DRC1 (dynein regulatory complex subunit 1)
- FOXJ1 (forkhead box J1)
- GDF1 (growth differentiation factor 1)
- IFT122 (intraflagellar transport 122)
- INVS (inversin)
- KIF3A (kinesin family member 3A)
- LEFTY1 (left-right determination factor 1)
- MBD4 (methyl-CpG binding domain 4, DNA glycosylase)
- MGAT1 (alpha-1,3-mannosyl-glycoprotein 2-beta-N-acetylglucosaminyltransferase)
- MGRN1 (mahogunin ring finger 1)
- MKS1 (MKS transition zone complex subunit 1)
- NEK8 (NIMA related kinase 8)
- NME7 (NME/NM23 family member 7)
- ODAD2 (outer dynein arm docking complex subunit 2)
- ODAD3 (outer dynein arm docking complex subunit 3)
- PITX2 (paired like homeodomain 2)
- PKD1L1 (polycystin 1 like 1, transient receptor potential channel interacting)
- PKD2 (polycystin 2, transient receptor potential cation channel)
- PSKH1 (protein serine kinase H1)
- RFX3 (regulatory factor X3)
- TGIF1 (TGFB induced factor homeobox 1)
- TMEM67 (transmembrane protein 67)
- ZIC3 (Zic family zinc finger 3)

Link: http://www.informatics.jax.org/searches/Phat.cgi?id=MP:0002766
